# Splenomegaly

Organism: Mus musculus
Source: Rat Genome Database disease ontology annotations
Evidence codes: EXP inferred from experiment; IMP mutant phenotype; ISO sequence orthology

Enlargement of the spleen.

Genes annotated directly (73):
- Actb (actin, beta): ISO from ClinVar PMID:25741868
- Ahr (aryl-hydrocarbon receptor): ISO from CTD PMID:8692887
- Aire (autoimmune regulator): ISO from ClinVar PMID:25741868
- Ank1 (ankyrin 1, erythroid): ISO from ClinVar PMID:25741868
- Ankrd11 (ankyrin repeat domain 11): ISO from ClinVar PMID:25741868
- Ankrd17 (ankyrin repeat domain 17): ISO from ClinVar PMID:25741868
- Apc (APC, WNT signaling pathway regulator): ISO from CTD PMID:27725143
- Apoe (apolipoprotein E): ISO from CTD PMID:11095479
- App (amyloid beta precursor protein): ISO from CTD PMID:27117003
- Arid1a (AT-rich interaction domain 1A): ISO from ClinVar PMID:25168959
- Atp8b1 (ATPase, class I, type 8B, member 1): ISO from ClinVar PMID:25741868
- Bdkrb1 (bradykinin receptor, beta 1): ISO from CTD PMID:20096676
- Card11 (caspase recruitment domain family, member 11): ISO from ClinVar PMID:23027925
- Cbl (Cbl proto-oncogene): ISO from ClinVar PMID:19387008
- Cd36 (CD36 molecule): ISO from ClinVar PMID:16493488
- Cd3g (CD3 antigen, gamma polypeptide): ISO from ClinVar PMID:28492532
- Cdc42 (cell division cycle 42): ISO from ClinVar PMID:25741868
- Clcn7 (chloride channel, voltage-sensitive 7): ISO from ClinVar PMID:25741868
- Col2a1 (collagen, type II, alpha 1): ISO from ClinVar PMID:25741868
- Ctla4 (cytotoxic T-lymphocyte-associated protein 4): ISO from ClinVar PMID:27102614 | treatment, IMP PMID:10676886
- Ctnnb1 (catenin beta 1): ISO from ClinVar PMID:25741868
- Cybb (cytochrome b-245, beta polypeptide): ISO from ClinVar PMID:25741868
- Cyp1a2 (cytochrome P450, family 1, subfamily a, polypeptide 2): ISO from CTD PMID:10445756
- Dnase2a (deoxyribonuclease II alpha): EXP from CTD PMID:20974942
- Eif2ak1 (eukaryotic translation initiation factor 2 alpha kinase 1): ISO from CTD PMID:25411909
- Esr2 (estrogen receptor 2 (beta)): IMP PMID:12740446
- Fas (Fas cell surface death receptor): ISO from ClinVar PMID:18948840; ISO from CTD PMID:21880982
- Flt3 (FMS-like tyrosine kinase 3): ISO from CTD PMID:27725143
- G6pc1 (glucose-6-phosphatase catalytic subunit 1): ISO from ClinVar PMID:25741868
- G6pdx (glucose-6-phosphate dehydrogenase X-linked): ISO from ClinVar PMID:12187030
- Gata2 (GATA binding protein 2): ISO from ClinVar PMID:25741868
- Gls (glutaminase): ISO from ClinVar PMID:25741868
- Gne (glucosamine (UDP-N-acetyl)-2-epimerase/N-acetylmannosamine kinase): ISO from ClinVar PMID:25741868
- Hbb-b1 (hemoglobin, beta adult major chain): ISO from CTD PMID:29255069
- Hbb-b2 (hemoglobin, beta adult minor chain): ISO PMID:10870887
- Hk1 (hexokinase 1): ISO from ClinVar PMID:25741868
- Htra2 (HtrA serine peptidase 2): IMP PMID:22976834
- Ikzf1 (IKAROS family zinc finger 1): ISO from ClinVar PMID:25741868
- Il10 (interleukin 10): IMP PMID:19060266
- Il6st (interleukin 6 signal transducer): IMP PMID:12219085
- Kras (Kras proto-oncogene, GTPase): ISO from CTD PMID:27725143
- Lig1 (ligase I, DNA, ATP-dependent): ISO from ClinVar PMID:1581963
- Lrba (LPS-responsive beige-like anchor): ISO from ClinVar PMID:22608502
- Mapt (microtubule-associated protein tau): ISO from CTD PMID:27117003
- Mecom (MDS1 and EVI1 complex locus): ISO from CTD PMID:27725143
- Nbeal2 (neurobeachin-like 2): ISO from ClinVar PMID:21765411
- Nfe2l2 (nuclear factor, erythroid derived 2, like 2): ISO from CTD PMID:29255069
- Nfkb1 (nuclear factor of kappa light polypeptide gene enhancer in B cells 1, p105): ISO from ClinVar PMID:25741868
- Nhej1 (non-homologous end joining factor 1): ISO from ClinVar PMID:28492532
- Nlrc4 (NLR family, CARD domain containing 4): ISO from ClinVar PMID:25741868
- Nod2 (nucleotide-binding oligomerization domain containing 2): susceptibility, ISO PMID:20646002
- Notch1 (notch 1): ISO from ClinVar PMID:16025100; ISO from CTD PMID:25585350
- Npc1 (NPC intracellular cholesterol transporter 1): ISO from ClinVar PMID:10521290
- Nras (Nras proto-oncogene, GTPase): ISO from CTD PMID:27725143
- Nsd2 (nuclear receptor binding SET domain protein 2): ISO from ClinVar PMID:23823660
- Ocln (occludin): ISO from CTD PMID:17015055
- Pdgfa (platelet derived growth factor, alpha): ISO from ClinVar PMID:25741868
- Pepd (peptidase D): ISO from CTD PMID:16470701
- Pkhd1 (polycystic kidney and hepatic disease 1): ISO from ClinVar PMID:25741868
- Psen1 (presenilin 1): ISO from CTD PMID:27117003
- Rhog (ras homolog family member G): ISO from ClinVar PMID:9614181
- Sacs (sacsin): ISO from ClinVar PMID:18465152
- Sbds (SBDS ribosome maturation factor): ISO from ClinVar PMID:12496757
- Slc4a1 (solute carrier family 4 (anion exchanger), member 1): ISO from ClinVar PMID:10745622
- Smc1a (structural maintenance of chromosomes 1A): ISO from ClinVar PMID:25741868
- Smpd1 (sphingomyelin phosphodiesterase 1, acid lysosomal): ISO from ClinVar PMID:12369017
- Spta1 (spectrin alpha, erythrocytic 1): ISO from ClinVar PMID:25741868
- Stat5b (signal transducer and activator of transcription 5B): ISO from CTD PMID:29200404
- Tcirg1 (T cell, immune regulator 1, ATPase, H+ transporting, lysosomal V0 protein A3): ISO from ClinVar PMID:25741868
- Tmem67 (transmembrane protein 67): ISO from ClinVar PMID:19574260
- Tnfrsf13b (tumor necrosis factor receptor superfamily, member 13b): ISO from ClinVar PMID:16007086
- Tyms (thymidylate synthase): ISO PMID:11554613
- Vwf (Von Willebrand factor): ISO from ClinVar PMID:25741868

Genes annotated directly: ISO from ClinVar (11):
Kmt2d, Atp6ap1, Cacna1c, Gba1, Pls1, Vps16, Hydin, Diaph1, Dkc1, Cebpa, Pkd1

Further genes annotated to more specific terms (8):
- Ace (angiotensin I converting enzyme)
- Alpk1 (alpha-kinase 1)
- Itgb3 (integrin beta 3)
- Mthfr (methylenetetrahydrofolate reductase)
- Oas1g (2'-5' oligoadenylate synthetase 1G)
- Serpine1 (serine (or cysteine) peptidase inhibitor, clade E, member 1)
- Slc2a1 (solute carrier family 2 (facilitated glucose transporter), member 1)
- Spin4 (spindlin family, member 4)

Identifier: DOID:9002720
Synonyms: Enlarged Spleen
Parent terms: is a Hypertrophy
Child terms with annotated genes: immunodeficiency 100 (1); Stomatin-Deficient Cryohydrocytosis with Mental Retardation, Seizures, Cataracts, and Massive Hepatosplenomegaly (1); Banti's Syndrome (4); Retinal Dystrophy, Optic Nerve Edema, Splenomegaly, Anhidrosis, and Migraine Headache Syndrome (1); Lui-Jee-Baron syndrome (1)
